# monoatomic anion transport

Organism: Homo sapiens
Source: Harmonizome dataset GO Biological Process Annotations 2025
Set type: biological process
Association: gene-biological process associations from curated gene annotations
Measurement: association by literature curation

Genes (48):
- CLCN6 (Cl-/H+ antiporter 6)
- CLCNKB (chloride voltage-gated channel Kb)
- VDAC1 (voltage dependent anion channel 1)
- CLCN4 (Cl-/H+ antiporter 4)
- SLC17A5 (solute carrier family 17 member 5)
- GLRA1 (glycine receptor alpha 1)
- SLC4A2 (solute carrier family 4 member 2)
- LRRC8C (leucine rich repeat containing 8 VRAC subunit C)
- CLCN5 (Cl-/H+ antiporter 5)
- VDAC2 (voltage dependent anion channel 2)
- PANX1 (pannexin 1)
- SLC26A3 (solute carrier family 26 member 3)
- CLIC5 (CLIC family member 5)
- SLC26A1 (solute carrier family 26 member 1)
- CLCNKA (chloride voltage-gated channel Ka)
- ANO1 (anoctamin 1)
- SLC5A5 (solute carrier family 5 member 5)
- LRRC8E (leucine rich repeat containing 8 VRAC subunit E)
- TTYH3 (tweety family member 3)
- CLIC1 (CLIC family member 1)
- NMUR1 (neuromedin U receptor 1)
- SLC26A7 (solute carrier family 26 member 7)
- CLIC3 (CLIC family member 3)
- SLC17A7 (solute carrier family 17 member 7)
- LRRC8D (leucine rich repeat containing 8 VRAC subunit D)
- P2RX5 (purinergic receptor P2X 5)
- CLCN2 (chloride voltage-gated channel 2)
- CLCN1 (chloride voltage-gated channel 1)
- SLC26A9 (solute carrier family 26 member 9)
- SLC26A5 (solute carrier family 26 member 5)
- FXYD3 (FXYD domain containing ion transport regulator 3)
- SLC26A8 (solute carrier family 26 member 8)
- TSPO (translocator protein)
- PACC1 (proton activated chloride channel 1)
- SLC5A8 (solute carrier family 5 member 8)
- SLC4A10 (solute carrier family 4 member 10)
- SLC26A6 (solute carrier family 26 member 6)
- LRRC8A (leucine rich repeat containing 8 VRAC subunit A)
- CLIC4 (CLIC family member 4)
- LRRC8B (leucine rich repeat containing 8 VRAC subunit B)
- SLC4A1 (solute carrier family 4 member 1 (Diego blood group))
- CLIC2 (CLIC family member 2)
- SLC26A4 (solute carrier family 26 member 4)
- BEST1 (bestrophin 1)
- ANO6 (anoctamin 6)
- TTYH1 (tweety family member 1)
- FXYD1 (FXYD domain containing ion transport regulator 1)
- BSND (barttin CLCNK type accessory subunit beta)

Link: http://amigo.geneontology.org/amigo/term/GO:0006820
